# ZNF329 human tf ARCHS4 coexpression

Organism: Homo sapiens
Source: Enrichr library ARCHS4 TFs Coexp
Set type: genes whose expression correlates most with the named gene across public RNA-seq samples
Resource: http://amp.pharm.mssm.edu/archs4

Genes (299):
CTB-134H23.3 CTD-2521M24.4 PIGF PCDHA4 ZNF70 SENP7 RSPH3 CIAO2B ZNF605 AFG2A SLC52A1 C5AR2 NSRP1 CCDC38 AC110926.4 ZNF8 CYSLTR1 SBF2 EFCAB11 AC006386.1 BNIP3P37 AC074019.2 PAAF1 LRRC36 PEX26
OPA3 GEMIN6 AC111200.2 TRIM73 RPL21P122 F2RL3 ZNF527 NOS2P3 TM2D1 PMCHL1 SLC25A51 HERC2P5 RP11-77H9.1 RGPD5 STAG3L1 CATSPERH SLC51A TVP23C ZNF675 ZNF814 WDPCP TCF23 ZNF43 CNKSR3 PELI3
AP006285.1 RP11-9E13.4 MPV17L ZNF583 RPL32P1 FBXL20 SH2D3A NICN1 ZNF233 LYRM4 AC012005.1 TBXA2R SLC9A4 PKD1L2 TERB1 ZNF611 PDE4C NPFFR1 DHODH IZUMO2 RPL5P34 CFAP97D1 LGSN USHBP1 ZNF283
ORAI2 TOGARAM2 RP11-597D13.7 FBXL18 HCAR1 RPS6KA5 RP11-52B19.10 RPL26P19 AC090498.1 FTO PRORSD1P RP1-217P22.2 MAS1 AP4S1 C1orf167 GSTT4 ZNF396 ZNF431 TSLIG3C C15orf40 LRRC57 CTD-2248H3.1 ZNF716 PPP5D1P ZNF766
RP11-484L7.1 PARD6G ADGRD2 YIPF4 U47924.6 GTF2IP7 UBN2 ASB18 RUBCNL HSD11B1L RP11-44D5.1 ARL8A ZBTB25 ZNF839 CENATAC SLC25A16 RP11-153I24.5 RP11-507M3.1 ZNF320 HYKK FTLP6 SPIB ZNF791 DISP2 ZNF850
SLC36A2 OLA1P2 GTF2IRD2 OR7D2 ZNF383 FAM9B L2HGDH SPINK9 CLN3 CTD-2542C24.2 PSMD10P2 MRPS17P1 SFT2D3 RPL29P25 TMEM192 HMGB1P39 CA5A MICB RP11-524O24.2 TRMT10B ZNF26 ZNF665 PCBD2 TMEM266 RP11-153M7.3
ZNF382 PCDHGA6 ZKSCAN3 ACBD7 DAAM1 OPHN1 FUT1 RP11-346D6.4 RP11-386I23.1 NOTO FITM2 MPLKIP ABCC6 RAET1E ZBTB8A SANBR AC009967.3 RASGRP3 PGBD4 NEK5 RP11-93M12.1 EIF5B RP5-1198O20.5 SLC35E3 LRTOMT
RPL19P14 RAB42 C12orf43 ZNF445 RPL26P37 ZNF674 SPRYD4 AC107983.4 SLC14A2 ZNF726 MCF2L2 ZNF829 ADAMTS4 RP11-307A17.2 DDX19A AP006285.2 ATG10 PEX13 ZNF99 SLC26A8 RP11-270M14.1 RP11-339B9.1 GPR82 PDE11A UBXN2A
SGSM1 CATSPERG HERC2P8 ZNF713 ZNF556 RP11-331G2.6 GLB1L RNFT2 ZNF626 ZNF580 ZBTB8B AC073065.3 RP11-234N17.1 GUSBP5 RPL10AP6 TBCAP1 ZNF554 RPL12P10 LDHBP1 PCDHA10 CNEP1R1 CHRNE ZNF347 C2orf92 TMEM105
ZNF774 ZNF90 CHRNA7 SLC60A2 FAAP24 RP11-646I6.3 LYLDT1 CCDC180 CTC-281F24.3 PRR19 RP11-169L17.3 IDO2 YIPF2 MAGEA10 RP11-586D19.1 TMEM213 ZNF506 ZNF844 MOGAT3 ZNF419 C4orf36 ZNF620 KB-1980E6.2 KIR3DX1 C11orf98
ZNF264 AC018738.2 RPL18AP16 RP11-570L14.1 TIAM2 MRNIP RP11-2I17.1 HMGB1P8 RP11-345K20.2 LYPD5 C2orf81 YWHAQP5 CEACAM22P ZNF788P LINC02210 RP1-34L19.1 ZNF793 AC016712.1 RP11-464D20.2 ORC4 SPIRE2 LYSMD4 METTL2B TUBGCP4 FER1L5
ZNF225 PTGES3L NIM1K PCDHB13 XKR9 PLEKHD1 TCTN2 AC156455.2 ZNF891 FAM221A RP5-1000K24.2 KCTD19 LA16C-431H6.6 NMNAT1 TLCD2 RPL5P30 ATP1A4 CENPK RPSAP11 AC073264.10 ZNF562 ZNF101 NUGGC RP11-566K19.12
